Organism: Bos taurus
Source: Gene Ontology annotations
Aspect: biological process
Further genes annotated only to more specific terms: 1012
Evidence codes: IBA biological aspect of ancestor; IDA direct assay; IEA electronic annotation; IMP mutant phenotype; ISS sequence or structural similarity

Genes annotated directly (11):
- TNFRSF1A (TNF receptor superfamily member 1A): involved in, ISS
- TSPAN12 (tetraspanin 12): involved in, ISS
- PRL (prolactin): involved in, IMP (part of positive regulation of canonical NF-kappaB signal transduction) PMID:21843629; IMP (occurs in oocyte) PMID:25212395; IBA
- PECAM1 (platelet and endothelial cell adhesion molecule 1): involved in, IMP (part of cellular response to mechanical stimulus; occurs in endothelial cell of umbilical vein) PMID:15985432; IEA; IBA
- CD3D (CD3 delta subunit of T-cell receptor complex): involved in, IEA; IBA
- CD3G (CD3 gamma subunit of T-cell receptor complex): involved in, IEA; IBA
- CD3E (CD3 epsilon subunit of T-cell receptor complex): involved in, IEA; IBA
- PKD2 (polycystin 2, transient receptor potential cation channel): involved in, ISS
- GPHA2 (glycoprotein hormone subunit alpha 2): involved in, IBA; IEA
- ATP1A4 (ATPase Na+/K+ transporting subunit alpha 4): involved in, IDA (occurs in sperm; occurs in membrane raft) PMID:28833817
- TSHR (thyroid stimulating hormone receptor): involved in, IEA; ISS

Genes annotated directly: involved in, IEA (120):
A0A3Q1LIM9 A0A3Q1LKK6 A0A3Q1LWA7 A0A3Q1M576 A1BG ADCYAP1R1 ADGRA1 ADGRA2 ADGRA3 ADGRB1 ADGRB2 ADGRB3 ADGRD1 ADGRD2 ADGRE1 ADGRE3 ADGRE4 ADGRE5 ADGRF1 ADGRF2 ADGRF3 ADGRF4 ADGRF5 ADGRG1 ADGRG2
ADGRG3 ADGRG5 ADGRG6 ADGRG7 ADGRL1 ADGRL2 ADGRL3 ADGRL4 ADGRV1 AGER APPL2 CALCR CALCRL CBL CBLB CBLC CD247 CD274 CD79A CD79B CD8A CDH5 CELSR1 CELSR2 CELSR3
COL4A3 CRHR1 CRHR2 CXCR3 DOK1 DOK2 E1B764 E1BNM1 EDN1 EPGN FCER1G FLT3 FZD1 FZD10 FZD2 FZD3 FZD4 FZD5 FZD6 FZD7 FZD8 FZD9 G5E5B4 GAS6 GCGR
GHRHR GIPR GLP1R GLP2R GPR157 IL1A IL27RA IRF3 ITGB8 KIR3DS1 LILRA4 LOC100299045 LOC100300051 LOC100337044 LOC100337081 LOC107131239 LOC107131323 LOC619159 LOC790181 LOC790255 LRRK2 MAP2K4 MAP3K1 MLKL NUP62
PIK3CD PKD1 PTH1R PTH2R PTK2B RNF31 SCTR SMO SPG21 STAT5A STAT5B TFRC THY1 TICAM1 TRPA1 TYROBP VAV1 VAV3 VIPR1 VIPR2

Genes annotated directly: involved in, IBA (34):
FCRL3, MS4A15, MS4A14, FCRL5, LTA, FCGR2B, PRP4, LOC786254, A0A3Q1LRL6, E1BKE0, PRP1, PRP3, TNFSF15, TNFSF11, CSH2, MS4A13, G3MYM5, FCGR2A, TRAF4, P2RX7, MAPK1, FCRL1, MILR1, PRP2, MS4A18,
MS4A1, TNFSF14, MS4A5, FCGR3A, A0A3Q1N4P1, FCRLA, LTB, MAPK3, CD40LG

GO term: cell surface receptor signaling pathway
The series of molecular signals initiated by an extracellular ligand binding to a receptor located on the cell surface. The pathway ends with regulation of a downstream cellular process, e.g. transcription.
Identifier: GO:0007166
Synonyms: cell surface receptor linked signal transduction; cell surface receptor linked signaling pathway; cell surface receptor linked signalling pathway
Parent terms: is a signal transduction
Child terms with annotated genes: immune response-regulating cell surface receptor signaling pathway (132); enzyme-linked receptor protein signaling pathway (345); glutamate receptor signaling pathway (32); Notch signaling pathway (42); smoothened signaling pathway (33); integrin-mediated signaling pathway (55); Toll signaling pathway (6); Wnt signaling pathway (88); cytokine-mediated signaling pathway (293); CD40 signaling pathway (9); lipopolysaccharide-mediated signaling pathway (19); Roundabout signaling pathway (3); purinergic nucleotide receptor signaling pathway (25); Fas signaling pathway (2); netrin-activated signaling pathway (7); reelin-mediated signaling pathway (3); apolipoprotein A-I-mediated signaling pathway (3); collagen-activated signaling pathway (7); neurotrophin signaling pathway (14); adenylate cyclase-activating G protein-coupled bile acid receptor signaling pathway (1); neuropilin signaling pathway (2); urokinase plasminogen activator signaling pathway (1); semaphorin-plexin signaling pathway (37); extrinsic apoptotic signaling pathway (37); cell surface receptor signaling pathway via STAT (43); chemical synaptic transmission, postsynaptic (39); Norrin signaling pathway (2); CD27 signaling pathway (4)
